CDX2 (caudal type homeobox 2) (part 2 of 3)
Homo sapiens, TFLink, small- and large-scale evidence

Targets, continued:
C14orf119 AKR1C4 PTPN21 IQGAP1 PRB1 HDAC4 CLDN23 P4HA1 CYP2S1 NOL12 NKD1 RCOR3 PPP1R8 PROSER2 SCN4B FLOT2 VWA3B ADAM9 FANK1 SORBS3 KIDINS220 CDK17 RGPD4 BMPR1A KRT18
TCEA1 ATP6V1H WDR91 RPS19 ZNF524 RSU1 YPEL2 THOC5 THRAP3 IGBP1 KCTD7 MAGED1 TLE4 HNRNPH3 TMEM170B TRIM7 TRIM24 PGS1 ERG28 BLOC1S6 GAB2 DOCK5 TATDN2 ABHD12 ZNF827
EPHA5 HES4 FANCA ATP5MC2 RB1CC1 CCNI MATCAP1 MOB1B OR4K15 MYBPC1 NR2E3 ARHGEF1 KSR1 WDR44 GSTCD NT5M IL1R2 PTK2 CDK16 CCDC146 PLBD1 GLYATL1 HEATR5A SUN3 ENTPD7
MMRN2 LRP6 ZNF550 NPM2 ZNF530 KHDRBS3 HAUS4 SUN2 SYMPK ACP2 PRKN LYZL2 RBM45 B3GAT3 TXNDC12 SYNE2 RBM12 MBD3 CRLS1 PSMC2 TNFRSF6B ZNF862 GFM1 ATXN2L STK10
RAB23 SLC40A1 VAT1L MIPOL1 PKM ABCC11 NPTX2 HMGCL DDX19A GALNT4 SPTSSB ARSK COG6 BIVM-ERCC5 RIMOC1 ZNF189 ZNF395 CFAP58 SUFU ZNF281 EXOC8 CFAP276 GALNT1 KATNB1 TTPAL
TARDBP FAM81B PLPP3 EOLA2 DNAJB9 TUBAL3 STOML2 MORN1 CHST12 PTCD3 VPS28 LSM8 CIAO1 ZNF296 SCAF4 PER2 FMN1 NEDD4L OLR1 DBR1 KLHL22 CSRNP1 EEF1A2 CALML4 STX10
DNAH7 RNF103 NFE2L3 ENO3 TKT CHMP1A ARPIN-AP3S2 IGHV3-30 MMD KCNJ5 NTN4 FURIN ZNF239 RBBP8NL VIP MBTD1 F2RL1 WASHC3 LCOR RHOBTB3 TMEM14EP SUMF2 TNNC2 PDCD5 TM4SF5
PHF20 POFUT3 ODF2L C6orf89 CCS SYAP1 GNB4 CBLC SBNO2 BBS5 ZNF653 PDXK RDH11 MAMDC4 LCN2 PLEKHH3 MAP3K4 SPRED2 ARFGAP2 MRPL37 TMEM245 HSDL1 DHX34 MMP26 SLC60A2
RELL1 VWA1 ZNF280C NEMF ZNF432 CARD10 PMEL CUL4A UCK2 DESI2 PLAU GEMIN6 OSTF1 H2BC21 ANKRD46 C6orf132 PARP14 PRSS27 KIF13A CLDN4 MKKS ALG6 MCTS1 ARL6IP1 CORO1C
VGLL3 FIBCD1 SPDYA CCDC178 MPLKIP RALB TRAPPC8 COX20 ARID1B GNPAT UBXN4 TEX264 YIPF3 WRN CXCL17 EOLA1 SPC25 RPL41 ATP6V0A4 MTERF1 LYRM1 KPNA7 POLR2B ZNF589 MRPS5
GLG1 RASA1 ASB1 RECQL5 OR51F2 COPG2 SGO2 RNF144B UCHL1 GOLGA7 ARHGEF4 ABCA5 SIVA1 CIMIP5 FUCA2 URI1 UNC45A GPBP1 URB2 NT5C3B ARAP3 HDLBP ELF1 BTBD1 TSN
RGN MED13L DPP7 ARHGAP26 CYP39A1 DUT KCTD9 NOLC1 MAX UBE2V1 TTLL9 SDHA CDC42SE1 NEURL2 TSLIG3C TMEM11 WBP2 FADD MCM3AP MGST3 SAP30BP NUP62 IL12B CREM SIGMAR1
TIMMDC1 SERPINA1 ASL WFDC1 TIMP2 DAPK2 RPL12 CUL3 NSUN6 GIPC1 PYROXD1 MBD6 CRAMP1 ZBED5 GON7 ZNF514 TPRG1 C19orf53 ADD3 ADAM17 HSPA5 GRN DDI2 SRSF6 WWP1
PGLYRP2 TMEM236 PIGY CRYM ABI3BP RNF180 ECHS1 VRK2 RSBN1 DUSP7 SLC22A5 VCPIP1 ESCO2 CDKL4 ABHD3 ZRANB2 MOSPD2 GPR137C FAM86C1P MTERF3 PSD3 GCKR EEF2K LRRC37B KLF5
MFN2 SRSF3 FLNC MLYCD ATPAF2 TECRL ADAT3 PPFIBP1 BSCL2 SPOUT1 NUP188 NSL1 PLIN3 TRAJ7 LRRC24 DYNLT2B TTLL1 MAT1A LTB4R EXD1 RAB11FIP4 IKBKB NAA60 ATIC PLA2G4C
CASP6 STK32C XPA SLC39A1 GSTM3 TENT4B DPY19L3 ACLY CASTOR3P MBLAC1 NOL4L HHLA2 GPR35 CLDN6 MYO10 PIGF CENPF LPP COX6B1 FAM3C DYNC1LI1 COPS3 PSMF1 TRAJ3 PTK6
RPL11 MED30 SQOR ZBED8 C8orf34 COMMD1 PPP1CB PPP1R3D OR13G1 KCNJ16 SEMA6D BORA DHRS3 ISG20 SLC6A14 SMCR8 WDFY2 CDC42EP4 PCTP KDM4A CYP2W1 RAD18 ZNF655 RTEL1-TNFRSF6B ALAD
STK32B ENOPH1 GTF3C6 UBE2K TSC22D4 WDR24 SNRPC HSPE1-MOB4 CENPH ANXA2 DTWD2 GSX2 AGMAT PDCL NFKB1 GLIPR2 CCDC137 PYM1 COX6A1 IMPG2 TRADD ABCA3 POU2F1 RARB TRIM2
OSTM1 PACS1 SLC25A34 E2F4 SLC9A8 SLC31A1 LRRC47 CDK5RAP3 ALPK2 HSPA9 CFB OGT RPS21 GBA2 HAPLN2 MTURN CRYBG1 NUP133 TUBGCP4 NEK8 NACC1 CALCOCO1 DZIP1L TTC7A RIMS1
ANKRD10 SUV39H2 RASGRF1 KLHL3 IDH3A CPSF2 VPS16 CAST BCL2L12 RIPK2 FAM117B UGT1A10 LIF GPD2 SLC25A11 RPL35 MRPL15 IDUA ZNF805 ABCF2 ZCCHC14 UBE3A PDIA4 HYI RRM2
AGBL2 NDEL1 KAZALD1 VPS37B LENG8 TOPORS ZNF23 SAP30 DHRS7B TPGS1 MAB21L3 INTS12 SCO1 MAP3K12 STT3B CCBE1 ZMPSTE24 CARD8 CAPZA1 ZMYND15 SLC38A1 YTHDF3 TMC5 ZNF215 DPP8
TULP4 PEMT WDR11 EIF4G1 EEF1AKMT4-ECE2 M6PR BCDIN3D TLCD5 QRFPR SRCIN1 WDR83OS ZNF875 FGF12 STEEP1 PTPN14 EMC10 PPAT PAFAH1B3 AK4 RSAD1 CDRT4 ARL15 CFAP418 RNF128 ASB6
SLC37A2 MYO9B ALOXE3 VPS39 TMEM237 PGP GGA2 AKR1B10 FAM186A ATP5MC1 SPTLC1 LXN MTRNR2L10 IYD VPS8 SWSAP1 PHOSPHO2 PPP1R16A SLC8A1 PLCH1 PURB AOAH RERGL LRRC66 SRSF9
MAP3K7CL KATNBL1 SART1 HSPG2 PHLDA2 POMT2 CPOX DEPDC5 TTC5 ZNF490 BRD1 MIS18BP1 ZNF331 ZFTA NDUFS6 RAD1 CCDC122 SPR ACOT12 TPM4 NMRK1 FEN1 ZNF800 HNRNPUL2 ZNF219
GPR141 FAM133B MTIF3 ZRSR2 HOXB8 TPPP2 FDXR ZNF214 KRTAP19-4 ZFR2 ANKRD24 TLK1 PPP4R3A TCP11L2 UQCC1 MAP2K2 RAB17 KIF18A RHOF PRKRA SENP1 NECAP2 DDX23 MMUT DIP2C
IRS1 HLTF SURF4 RBKS MCTP2 IRF2BP1 HMGN4 OSGEP TBC1D10B ANGPTL4 MPC1 MEIS2 ZNF786 DUSP21 STAMBP PARS2 MRPL20 DEDD2 SELENBP1 JPT1 SELENOT NR1H2 ORC2 CYP3A5 ALDH5A1
SENP6 KLHL7 FAM193A ZSCAN2 VPS11 NOL9 NUP42 NR3C2 KLRC1 CEP41 BICRA TINF2 SNRNP40 ZNF721 RXFP2 DLEU1 TOR1B IP6K1 UNKL GJB2 ALG9 ZNF654 GEMIN8 MAP3K7 RAB11FIP3
ZNF354B CDK19 CCAR2 ORC1 PPARGC1B WNT5A THOC6 ASB7 VPS26C ZBTB7B SMNDC1 RHEBL1 FAM117A C9orf85 ZNF703 ZDHHC7 IER3IP1 ABHD6 KIF21A GAPVD1 DTNA BRPF3 SMARCD3 WASHC5 FAM76A
TSNAXIP1 USP12 ATG101 IDS PRORP NEK1 SCRG1 PXN MCRIP1 AARSD1 ZNF44 TMEM69 RBM15 ERN1 VCPKMT CXXC1 MOSPD3 ERO1A DHPS GK5 GNL3 PSMB1 NUP153 CELF2 MEIS1
PRKCD TRA2B HADHB LRRC27 NPNT ETFRF1 KIAA1217 MLIP TRIM4 EPS8 ACER2 PRDM11 EXOC3L4 OCRL GHITM ATPSCKMT LRRC1 NPRL3 FOSB FOXM1 RPL31 ODAD1 TMEM45B MTF2 RAC2
CAMK4 SCYL3 TTI2 PRR11 CA4 AGFG2 GDAP2 CRCP RABGEF1 FDCSP AK5 CAGE1 UQCR11 THOC1 PSTPIP2 EIF3A RBM48 RBM15B ICAM1 HM13 APOBR UPF3B GTF2H3 PIK3CA DOCK11
SMIM10L1 SPG11 GATA3 SIRT7 PRDX2 INO80D OFD1 ITSN1 UGT2B7 WDR62 ZNRF2 ITGA10 RBM18 RNASEK TNFRSF14 ATF7-NPFF EIF3B KIFBP ZNF121 CDX2 WDFY1 CCDC163 ATG2A MLXIP TMEM242
EIF3I SCAMP4 ATG10 ZNF746 MANEA MYO15B KCNT1 ZSWIM6 FBXL12 ZNF576 RAB39A RPS9 ABCA12 PFKFB2 C17orf78 TMBIM1 UMOD EIF5B TBL3 TRIM15 DCAF1 ZNF503 LYN SAP130 NXPE2
ZFP82 TMED7 COX6C NRK AMD1 ADHFE1 ACYP1 TPH2 FBXO45 FHAD1 CLSTN1 PDGFC DDX51 NDUFAF8 AZIN2 ATXN3 PNPLA6 EPO CTSD CTNNB1 TFDP2 ARHGEF37 NMD3 GPSM2 ATF6B
TNRC6C OAT ATF7IP2 COL4A2 FSTL3 TRAK1 UPRT CCM2 FOXJ3 MTMR9 DHX35 EFCAB3 NUP210 ZNF587B PRKD1 TMEM250 TRMU ESR2 S100A14 TINAGL1 FHL1 MC5R PLBD2 ACSF2 RPL38
COP1 CTNND1 PPEF1 TNNI3 SOCS4 APEX1 USF2 PRIMPOL ACTN4 ZNF709 MYOC DNAH8 EVA1C SLC25A23 MSANTD4 TFAP4 DUSP1 SPINT4 CRYGD RBL1 AMOT EEF1E1-BLOC1S5 LIMS2 ANTKMT SNTB2
SNX3 SMIM20 NUDT19 STN1 MTRES1 PBLD EIF2B2 UMPS NCK1 STATH RAD9B FGF23 SHMT2 VPS37D SEMA4B GALE POFUT1 SDHD PCMT1 PLEKHG2 TMEM253 RANBP6 BLOC1S5-TXNDC5 VPS72 MAGEF1
PTPRS FBXW5 NBEAL2 ODAM CEP350 LTBP3 TRIOBP C22orf46P ARHGAP23 PCDHGA1 ACTR5 VIPAS39 SIAH1 KRTAP19-7 CCT7 CCDC62 MAPK1IP1L C18orf54 CD36 RBM12B RGS9BP DNLZ LYSMD4 ATP6V1F NCOR2
GOLGA8B SMO CFAP157 C8orf58 DHX30 AGBL5 NDUFA2 ING1 ACTBL2 ERLIN2 CBX7 HNRNPUL2-BSCL2 NREP HTR1F C2orf76 NBEAL1 HGH1 ZNF277 CCDC69 ITIH4 DNAJC30 NOP9 ZNF860 CLMP PEX3
PRR15L PEX2 KALRN CEBPZOS CDV3 TRAPPC13 OR8B3 RAD51 MINDY1 UBQLN4 MCU SND1 CDC6 ZNF749 TSFM MGAT4B RBMXL1 EDEM1 SORT1 ICE1 ADAM28 FBXL3 SYNGR4 FUBP1 DBT
PAX9 CHAC2 NR2F1 TUBB3 NPHP3 PEAK1 RBX1 TUBB2A RASSF7 NCBP2AS2 SLC2A11 SIRT1 TCHP SYNCRIP RPL26L1 MNMIP1 GPM6A NUS1 PEX12 MPHOSPH9 UGDH SAC3D1 IL5 PRPF31 CHCHD5
KIF21B NFYA HYAL3 PAQR3 E2F5 ERICH1 RIT1 WNK1 RBP3 LMBR1 ASAP1 CHMP3 OPRPN CDC42 C1orf174 ARID1A SSU72 ITGA6 SNX19 DAD1 NHLRC1 EVPL ZDHHC11 FGF13 DELE1
THTPA TARBP1 COL19A1 TSR1 SETD5 CAPRIN2 XKR8 COQ2 TMED4 EXOSC4 NAE1 NCAPD3 ZNF335 MRPS16 SF3B6 FOXP1 CDCA7L THAP6 TRAPPC9 SGMS1 STON2 DERPC FAM186B METTL16 INPP4B
XRCC2 RABEPK POSTN CHEK2 FHIP1A PLCL1 GPR180 JOSD2 COQ9 POFUT4 SEL1L3 ZNF561 MGST2 STYXL1 CDK2AP1 CCDC88C ADPGK IL36RN CCDC14 FERMT2 OASL SETD6 ACVR1 GLI3 IER5
SLC25A19 JMJD4 GALNT11 ADRA2A PGAM5 APH1A RSPRY1 SEC61A1 SLC71A1 XIAP MRPL1 HLCS EXOC2 DNMT3A METTL23 SH2B1 PCMTD1 FCF1 PRKCB WNT10A CPHXL CYP2B6 TOR1AIP2 UBR4 PLA2G4B
CATSPERB SLC35C1 TGFBR2 IHH HCFC2 GOPC ZFYVE9 UBALD2 RUNX1 JADE2 CACNB3 AP2S1 HPS4 FBXW7 STPG1 SSBP2 OSTC DRGX PELO RNF2 EPAS1 FAM161A KIAA1191 PROX1 TAF8
PRRC2B PPP4R1 PLEKHA5 CKS2 ZKSCAN8 MOB3C PPM1D LOX TNFSF10 KDM7A EIF1 ESRRA GTF2B NT5DC2 ZNF76 LRIF1 PYGM TMEM234 RPL24 METTL5 TCN1 COMMD7 PARP12 CABYR NCOA4
NUCKS1 KDM2A MAPDA COG8 RTEL1 THOC3 CFLAR PELI2 NOL6 SUPT3H INPP5J FAM3D IL13RA1 SLC6A20 ADGRE5 NBAS TCIM FASTKD3 SLC39A14 LIG1 AHSA1 ECT2 DDX27 PDLIM5 ARRB2
VPS25 PDAP1 FXYD3 GPHRB CMTR2 CFAP100 CENPK CDK6 UBE2E3 ZBTB11 PSMA4 FRMD1 EME1 NUDCD2 KCTD17 TCF7L2 FBXO21 SERTAD1 SLC46A3 GGH DCN ABCB1 GTF2IRD1 CASD1 C1orf74
ACADSB COX18 MITD1 BTBD18 SLC49A4 USP4 BTK CEP128 FAM171B CCNYL1 CKAP2L PPT2 SARAF ZNF764 MDN1 FANCG COG3 KLHL12 GSAP TTC27 CREB3L2 HELB MTRNR2L5 SMG8 EPHA2
DCPS TRIT1 FAM216A AKAP13 STRN3 PPARA GRM7 SLC66A2 ITPKC ILRUN ZNF45 HYDIN LITAFD DLAT NPC1 MRO UBA1 AVL9 SPRED1 RSPH4A GNAI1 LCORL ITPKA AANAT AMN1
TP53BP2 MXD4 KLHL41 PTEN ARPC4-TTLL3 KCNH4 PTMS AKAP17A CUTC NOPCHAP1 SCD RNF145 HTATIP2 PLEKHA7 DNAJC8 CTU1 TMEM94 PDK4 MS4A4E LRRC49 APP SAR1B IL7 MAP3K13 VAMP7
GTSE1 RPS6KC1 LUC7L2 STAT1 MPC1L INF2 RBM17 LSM14A UBE2D1 AKR1A1 ACSS3 STMP1 CPQ TAMM41 KLHDC7A GRAMD2A POC1A POFUT2 ZNF100 CCDC39 NAA25 INPP1 GMPPA MT1M NMS
DLEU7 PIWIL4 USP9X GLT8D2 CYB561D1 DALRD3 SLN SYCP1 INO80B-WBP1 PNRC1 SLC25A38 LNPEP SMARCA2 STAG1 TCTN3 HSPA4 TMEM214 ATP11C RUBCNL SEC11A MAST2 SLC68A1 ACAT1 EML2 TTC39C
EHBP1L1 ACP7 EN1 C7 C12orf57 RAD51AP1 ANKZF1 SLC4A2 TRAPPC3 ANO10 PARL RNF111 NAA50 ZNF641 KANSL1 STX19 HNRNPDL ZNF791 SRRM1 BMP4 IL18R1 MYO7B KTN1 C11orf24 VPS52
PUM3 ZNF280B EGLN2 PPM1K THEM4 MFAP3 TAB3 PRDM5 NDUFA7 PLD3 EDF1 KDM4D ZDHHC16 HEPACAM2 CEP43 RAB2A HMGN2 PEX26 RFX4 MPHOSPH10 CLPTM1 STX8 FGFR3 CLCN5 HNF1A
SLFN12 KANTR RALGAPA1 ZNF175 TNFAIP8 ASDURF PABPC1 IGSF23 ZBED4 SMIM7 PAK1 HGD ANKRD1 CDKN2D POU1F1 LCA5L ITGA1 ABCC4 GATAD2A SPA17 TRAPPC3L COBLL1 GIT2 SPRYD4 SIMC1
BUB1 OSBPL9 PDXDC1 CRIPTO GNL3L ORAI2 POLR3B FIS1 VMAC YWHAE VAMP8 SECTM1 COL6A3 FKBP9 INTS6 INPP5K THBS3 TOGARAM2 EIF2B4 HGS PAEP B3GALT4 RMP64 OR10G2 RMND5A
POLR2G TTLL12 CTAGE15 SFT2D3 TRAPPC2L PSTPIP1 DIP2B TGDS EXO5 PARD6B SNX7 GLYCTK WHRN NET1 SEMA6A DYNLT2 PLTP CRYGS RAB5C TIMM17A MMP13 SCML2 IL1A RBBP5 MPZL2
TUBGCP3 USP24 FUOM SLC48A1 PDPK1 SLCO3A1 EIF5 DEPDC1B ABI1 TMEM230 BCS1L ABCB4 CLXN ZNF512B MYADM HEY2 MACROH2A1 CHCHD3 CENPM ABCA1 IL22RA1 OPA1 DTX3L ITGB1 SH3BP5
SLC39A10 SMAD7 FASTKD5 MRPL34 RAD51D ARMC3 UBE2Z TTC22 STC2 HDAC3 DCLRE1B TAF5 TVP23C CD6 CHRNB4 LRRC8A ANXA5 SLC2A1 ERCC2 C1orf232 LATS1 NRXN2 ZNF428 VEGFA COX11
DYNC1I2 IKZF5 ATP13A3 TMIE DENND3 BMF ESYT2 IFT38 NIN ETHE1 GPNMB RPP14 NKX6-3 SLC22A23 GBP3 HIBADH USH2A MAP1A ZIC5 S100A6 F2 USP8 IQCE CEP112 PIAS4
TXNL1 PLEKHG7 P2RX6 SIX5 FGF9 CCDC157 RAET1E RTF1 SYNJ2BP INO80C BLTP1 ILDR2 ATP8A1 CRNKL1 TP53INP2 RAB5B PRR34 ADAP1 CFAP70 CCDC150 RARA TENM3 SACK1B ANAPC1 TMEM108
HOXD8 MIPEP PICALM GNG3 FYN SRRD TATDN1 SLC75A1 TMEM71 COPS7A ZNF385D PRKACB KANK1 TTC31 CCL28 SEPHS1 ITSN2 FGFBP1 ETFBKMT DHX29 CRIPT RIMS2 YWHAZ GALNT10 HNRNPH1
SSR3 RREB1 POLR1H SGK2 VSIG8 ZNF706 SGTB ARID4A TSC22D2 TM9SF4 CTNNA1 ARMC8 LDLR KHDC4 MKRN1 PRSS22 CRIM1 TXNDC9 SLC18A1 MORC3 DSPP ZNF48 DDHD2 SLC38A10 ZNF211
TRPM1 HAAO FLVCR1 ZBTB9 KCNV1 SEMA3G BIRC7 HNRNPM FUBP3 ZBTB4 ZNRF1 ZPR1 CPVL SLC35E3 CRYGC ZNF442 H2AC18 ZBED6 ODC1 UCP3 BCL7A CERT1 PLA2R1 MAB21L4 ATP5F1B
EZH1 RSPH3 TENT5A ZNF799 ANO8 TMEM52 CHCHD4 NUDT16L1 MAST1 USP10 RC3H1 SATB1 BST2 TRHDE DCLRE1A LACC1 GARIN5A SLC16A7 KIAA0753 PAPOLA LIG3 CEACAM6 SNX12 CST5 NAALAD2
TANK CCNG1 TCAIM CRIP2 ZNF221 ZBTB1 PLIN4 TBC1D17 SLC25A22 TXNIP FLOT1 ARFIP1 ABHD11 RBM5 SRPK2 ST8SIA1 COX7B FAM3B PTER ZNF611 DSCAML1 SNX2 SYNGAP1 TAS2R10 ZNF570
CEP57 MED28 TRIM68 TIMP4 TIPARP POLR1G HNF4A ADAMTS17 YAP1 PIGU RAB38 ARCN1 CPEB4 CEP78 BATF PHF13 PRKCI TMEM44 KLF10 ZNF781 FBN2 ADORA2A BAG3 CETN3 CYP4B1
SLC4A3 KIAA0825 IL1RN SLC18B1 C19orf38 CCNDBP1 SEMA3F UBALD1 ELMO3 TMEM14C GABARAP SCAMP1 PCGF5 MAP3K9 BFAR ERCC6 ZNF460 AP3M1 TFPT MCM4 DUSP28 SORCS2 TMEM132E PKMYT1 PTGES3L
DHRS13 ZBTB7A TRAM1 PTBP3 ZNF417 EXOC3L1 GNAL RPL36 CDK1 ANKRD49 WDR31 SATB2 PRDM1 CKS1B CBLL1 TCTN2 PIGM ABRAXAS2 KAT6A PSMC5 BCL2 ABCB7 CEACAM1 RACGAP1 ATM
NUFIP2 ARFGAP1 IFT54 IGF2BP3 MT-ATP8 TRPM8 ARHGAP5 SLC7A5 LRRK1 ADSS1 KIAA0319L GLB1 SAFB2 GPCPD1 ARHGEF12 BLVRB LARP4 DUS2 ZC3H15 EIF4ENIF1 SP4 RAD54L TMEM127 AHSG GAB1
RPS17 TNPO2 CLCC1 METAP1 PSMD11 YWHAQ C10orf143 CSKMT COPZ1 DCBLD1 SLC38A6 FRAT1 GPR137 OSBPL1A TMED5 NNMT JMJD1C ACAD9 RBL2 RMDN2 RAB4B WDR35 H2AP ATXN10 TBCK
ARHGEF18 PON2 SRC RPL22L1 PIGL TREX1 ZNF687 LYZ SMIM14 BMP1 FDFT1 SLC4A1AP SH3BP1 OPA3 ZNF577 HNRNPAB CSTF2 CCDC34 TAF10 MTFR2 TNRC18 PCDH20 IFTAP MET EME2
BROX SH2D4B MT1E TUB PRR27 SPDEF KLB TRIB2 SERPINB7 SLC2A13 PQBP1 MYOF NDUFB6 S1PR1 DPP4 C19orf44 STXBP4 RGS17 PDE5A LGALS8 MSANTD1 SNRPB2 HID1 PRP4K C3orf85
APC LINC03040 TACR2 TPT1 TAF1C NEUROD4 PPP1R14D CMAS BET1 CXorf38 STARD3NL MAP4K3 MRPL27 ARHGEF28 CLRN1 FOXRED1 SLC8B1 ZBTB41 OBSCN NT5C1A CORO7-PAM16 MAT2B NDUFC2 CDK5RAP2 IRF9
RPAP1 DMAC2L TSGA10 LONP1 GET4 CIART PTGS2 SLC26A7 ZNF212 CCND1 ANO3 FNIP2 SPRTN EXOSC1 ARID3A DHX15 RAD23A PLAG1 SLC66A1 S100A11 CHRNE CAMSAP2 ZNF792 ZSCAN9 KCTD21
TP53I13 TLCD3A SEMA4D CLCN2 HES1 WNT11 TMEM26 SPINT2 ORC5 COPB1 FGFR4 LRWD1 SULF1 ISCA1 CIC MTSS1 CA13 RBM14 DYNLRB2 RIDA EFEMP2 PTPN6 PCDHGB2 UBFD1 GPX1
FAM32A PPP1R11 SLC19A3 DCTN2 MANBAL LMNTD1 ZNF143 ZNF337 DOT1L ZNF160 ZC2HC1A GFI1B TDG MAPK14 STK3 USP16 BCORL1 ZNF780B ARL2 PROCR TMC1 GRHPR KRT5 BUB3 ZNF738
CTXN3 TBL2 UGT2B28 NARS1 DMTN SIM2 MTMR4 ACTL6A NRBP1 XPNPEP3 ATXN7L3B ANKMY1 HSD17B4 EPCAM SF3A1 ZNF235 SIN3B EVI5 TCP11L1 MAD2L2 C2CD2L FKBP7 AKT2 C15orf62 SSH2
IBTK RCC1 CAP2 MTMR11 CRYZL1 NAGS CPEB3 RSF1 ADRB1 IFI44 PRDM4 SMR3B HEPH CARHSP1 SPOP GDI2 SLC2A4 GNMT CDC73 UNC93B1 AP1G1 PDE7A ZNF91 EXOSC7 SMIM26
GARRE1 TANC2 ZNF785 IGFL4 PALB2 MAPK6 XPOT STK17B CIAO2B SUPT20H CRIP1 FASTKD2 YBX1 LRAT RRP15 ENC1 ACAA2 ZNF184 USP34 CDKN2C ABR RASGRP1 GGNBP2 IDE FGL2
ZP3 ROGDI AKNA CFAP184 RPH3A ACADM RSAD2 AMBN CKLF TRIM39 SERTAD2 TAF12 UBTF DUSP5 PABPC4 TRIM17 WHAMM FBXO46 QTGAL SPIRE2 LPIN3 DOP1B PFAS ZNF639 PTRH1
STEAP2 CENPE NDUFS1 ABCA7 STX3 CTPS1 LGALS3BP CXCL16 CEP85 KRABD1 GSTK1 KCNC3 UBIAD1 SH2D3C CRYBG2 CHKB-CPT1B PHF10 BRD9 GLRB FBXL19 USP54 RAB33B RSPH14 HNRNPC H2BC26
SHLD1 PDLIM3 SIK3 MASTL SIRT4 MAN1C1 BCLAF3 MYO6 SLC25A15 ZNF571 TUSC3 NUDT5 KPNA4 ZHX2 ULK2 NAA80 GLUL RANBP3L SLC9B1 NME7 AKAP10 ATP5MC3 GNB2 ADSL FAM227A
COX7A2 COQ6 INTS10 SEPHS2 PPFIBP2 TMCC3 CPSF3 SPNS3 NOC4L ALG13 ZBED3 TEX14 KMT2D WSB2 HSCB PWP1 RIOX1 DNAJC11 CRKL COX17 ARHGAP28 PPTC7 PKP2 IL37 FKBP2
ETS2 ELAVL1 TTYH2 PPWD1 DAB1 LRP10 NFKBID SELENOK R3HDM1 CTSG BTBD19 AHI1 PIP5K1A DTL MAP2K6 RCC1L C19orf48P TSTD1 NIT1 TFAM PKNOX1 PTPRB KRT12 HMBS CACNB2
NFU1 R3HDM4 GMFB TAFA1 CCDC61 SULT2A1 MAPK8 ANAPC2 GPI FOXA2 SLC3A2 SSMEM1 NIPA1 ZC3H6 MXRA7 ANKRD13A DLX6 TBC1D8B SCP2 TMEM177 GUCA2A PARP15 ESF1 SFMBT1 GALNT9
PIF1 CDC16 MID1IP1 TULP3 FH MTLN EIF3E TRPM3 GNAQ GLIPR1L1 XRCC6 FAM8A1 ZSCAN21 RAB3GAP2 SMIM32 RPA3 ZNF229 TTLL6 SMUG1 SAR1A CYSTM1 RANBP9 DKK4 FKBP5 OBSL1
PEX10 MEX3C POLR3D MRPS14 CCNL2 ZNF701 ATG16L1 NCBP1 TAPBP NUP98 TRIM38 TMEM62 BCR PHETA2 FGF14 H2AC21 GOT1 KMT5A CWF19L1 INSIG1 SUPT4H1 ZNF605 ORC4 INVS FADS2
CNPY2 PALMD PCNX3 ZNF507 SLC35D2 RPS7 HSPBAP1 RAVER2 CTSZ CENPW CA12 ALKBH4 LONRF3 PSEN1 METTL13 B4GALT5 RGS16 KCNAB2 SHROOM4 FMR1NB CDH16 UGT1A1 TLN1 ADGRA1 NDUFB9
RANBP1 CCDC68 SNX1 AADAC DNAJB6 XTBD1 TRMT61B ASPNAT CEACAM7 MINDY3 MAIP1 FBXO9 COMMD8 STX7 ZNF547 SLC22A11 CCL15 ZNF670-ZNF695 ADGRG6 VCF2 MTMR3 PNN PPP1R37 UGT1A5 BAZ2A
SGPL1 COMT MLLT3 TRIP4 RBM8A ACACA RHOU MROH1 GUCY1B1 PLEKHA2 PPA2 TMEM248 NBPF11 TOR3A GNL1 FZD10 FUZ LSAMP FAM111A PECR FAM219B IREB2 CTDSP2 BRME1 PIN4
PDCD4 ZNF519 RPS10 MYO18A SERP1 SLC35A4 PAGR1 SCML1 EDNRB ZNF562 RAB40B ZNF557 ABCA9 SIT1 SNRNP70 ZFC3H1 KDM4B SLC26A6 UHRF2 C6 VTI1A HMG20B ZNF19 CALM3 HOXA1
ZNF775 IL5RA MYRF PTCD1 CCDC60 MRPL42 ATP2A1 TESMIN TSPAN31 KRR1 TAF2 PPIC PBX4 C2orf69 UBE3D FAM228B ZDHHC1 CDKN1A HMGXB3 TRIM25 PRR16 COQ7 SKIDA1 TDP1 PSMC3
COPS7B CHKB PAH INTS14 NT5C3A ARHGAP27 MGAT1 CCDC57 RBM39 PLCD1 APOLD1 BTBD7 TFF1 ZNF714 COPB2 OR6N1 SLC30A9 PPP1R18 TMEM131L ATF3 EPB41L3 USP21 EPHB1 DRC9 FBF1
LCP2 HS2ST1 PLD1 HDAC2 PAX8 MFAP4 FEM1B C2orf92 LYPD1 METAP2 PTDSS2 EEF2 ZNF207 ZBTB16 OGA IQSEC1 TMEM267 COA5 RAPGEF6 NDUFA11 NR1D2 LDHD BAHD1 FLAD1 INTS5
PIKFYVE TWF1 MANSC1 CD63 PPFIA4 SAAL1 TRIM3 ERC1 AGAP3 TNK1 PRKCH FRA10AC1 LRRC61 CLASP2 EYA3 EGR1 CD24 ARMH1 SOX7 DLG1 OVCA2 PLCG1 IKBKG KBTBD7 FMO1
VEZT WHR1 LRRC2 GABRA4 BAHCC1 DHX8 TMEM196 RPL8 PHYH TRAV40 RAG1 ST18 SPATA2L SUN1 ZNF850 CHMP2B CDC26 ZNF558 PEG10 GDF9 GPHN METTL8 SPATA17 PDPR CD109
TMPRSS3 NDUFAF4 MIEF2 SLC25A42 CYB561D2 DBP MRTFA HDAC11 CHODL ARMH4 PSMD2 SYNPO DGCR6L GK3 NDFIP2 MED21 RPL29 MED25 PLXNA2 AP3S1 PIWIL2 CTAGE1 SAYSD1 CCL24 DCTPP1
LTBP1 FEZF1 RNF34 GCDH MPV17L2 B3GNT5 EMB ALDH16A1 ARHGAP45 ZNF345 CDCA5 TNPO1 CCDC86 KIAA2013 LRR1 POLD1 DIABLO RIGI UTP6 RIPPLY1 PKIG PNPLA8 RPL30 IFI44L TSPAN7
ESYT3 RITA1 ZNF688 PEF1 CA2 GTF2A1L C1orf56 TPRG1L C15orf40 COX16 GPR15LG UBASH3B SMG7 PLEK2 GABARAPL2 PIH1D2 ZBTB5 FAM111B HROB RAB9A TUBA1C ESS2 IGFL2 CSF3 PRKCE
NAF1 OR52I2 TIMP3 HHAT FBXO16 RGS12 VMA22 GTPBP4 SPAG1 SLC38A8 CEACAM18 MAP3K8 CLK1 NRP2 CDK12 RCAN1 PPP2R5B CFAP68 TBCC PPFIA2 SYNGR1 MMP15 ZNF230 ZDHHC6 USP43
WBP4 HAUS6 SDAD1 WRNIP1 DNAAF11 TMEM200A TSPAN8 LMLN SFTPB MID1 CFAP20 C9 MAP3K20 PARD3B CNIH3 OTUD5 PLS1 UFSP1 PRIM2 PNLIPRP1 MATN3 NDUFA8 KCNJ3 MPZL3 HES6
DNAJC28 GINM1 MUC1 FIMP1 TYR DDHD1 THUMPD2 SEZ6L2 SYTL1 C11orf98 IKBIP CENPC MOCS3 CRYL1 PRMT2 H2AC4 GDF15 CHST3 CLIP2 CBFA2T3 SNU13 AP5M1 KRT10-AS1 GCLC GRPEL2
ZC3HAV1L ENPP7 DDIT4L FXR1 ETF1 RTL8C MLKL TMEM59 ANKEF1 LAMA2 FGFR1OP2 PEDS1 GRM4 NCAPH REEP4 IL17RB NPAS3 TMEM68 TRAFD1 ZNF165 MED19 ELAVL2 ALG1 TCF7 PAPOLG
NSMCE4A ITGA7 TMPRSS13 ZNF286A THAP4 NPR1 CDK5RAP1 GLE1 SLC19A2 RFC5 NRN1L RCE1 PCLAF FOXK2 STX18 RNF113A ANKRD13C-DT RNASEH2A SBNO1 USP38 ZNF260 NTS ZBED8L MTARC1 CDH17
ZBTB26 FEM1A CPLANE1 OGDHL IFNGR1 CCDC144A PES1 VPS9D1 ZNF674 PPP3R1 AP3D1 IVNS1ABP YWHAG TDRD7 MPRIP RPL23 EIF3L ZNF383 SPTBN1 TIE1 SLC35B3 MYH9 JAKMIP2 ABI2 SPATA31G1
FAM43A ELOF1 MPG S100PBP RTCA ATL2 ZBTB8B CKAP5 TFR2 WDSUB1 DESI1 SPTBN4 ACAA1 SLC24A1 KIF2C MGAM DZIP1 LRRC75B C5orf22 RELCH RNF8 TFCP2 CYB561 RRS1 GIPC2
CDK8 PCM1 CWC15 QPRT RAPH1 ALG5 FCAMR SHC4 ZNF85 P4HB BMP5 NUBPL SQLE FGD4 IGFBP3 NCF1 SLC25A51 SC5D MARCHF3 GCAT ZDHHC3 TSLIG3B LHFPL5 ARL16 MTCL3
DDX39A AUP1 NUP54 FAABTP COX14 RGS22 KLHL27 CEP63 MRPL49 G6PC3 SMARCA5 LARS1 PPDPF CXADR SLC26A3 MRPL12 CNGA4 C3orf36 CRTC2 ID3 MACROD1 BRSK1 LSM5 BOC NIPSNAP1
MS4A1 DGAT2 MTCH2 DHDH TXN2 IFITM5 DRC3 UTP23 TAF6L GRIK4 PRC1 CNBD2 HOXB6 HS3ST1 SLC25A28 TRIM11 TRIM31 LPIN2 ERMARD ZFP69B ANKDD1B BAZ2B IRF8 MPV17L CIMIP6
NENF WFDC2 ZNF397 BAG4 TMEM119 GTF2H1 TUFT1 TOMM6 CLDN15 FDPS DCAF6 CCDC102B SUMO2 MDM4 ELOVL7 GNB1L BTG2 PGAP1 RNF149 FLNB NIPA2 ZSCAN29 CLIC1 ZNF770 MALSU1
PPOX AMZ2 ROCK1 PHF20L1 IFT88 PEX1 CA1 SNRPB FOS SLC17A3 ZNF609 FLACC1 EVA1B DBF4B RRAGC ENPP5 RBMX EXOSC9 AKAP8 ZNF202 BOLA3 GEMIN5 MMP11 MFSD11 OTX1
KNL1 C2orf42 DMXL2 DUSP4 SLC16A1 INPP5D NKIRAS1 ZNF704 PLEKHG6 TM2D3 DOCK9 TUT4 TRPT1 CCDC93 GMDS TPRKB TCIRG1 CFAP263 FAM76B SLCO5A1 PWWP2A GEM ITPRID1 AXDND1 CYP4F8
TIPIN KPNA5 OR56A5 SOST MAPRE2 IGHV1OR21-1 SH3PXD2A KLHL28 CACTIN EIF4EBP3 STK24 DUSP22 P4HA2 AGTRAP PHF5A GIT1 UST CDYL2 PCNX4 ST3GAL6 ROM1 SLC25A45 SEC62 DYRK1A C4BPB
PLEC ANKRD28 LTBP4 IQCH MDC1 VXN STOML1 LTK P3H2 SLC47A2 CETN2 CDKN2AIP TTC4 SPINT1 DHCR24 BNC2 CDHR4 SEC16B TMEM232 SORL1 AMDHD1 TADA3 UPF1 APPL2 SMARCD2
CHCHD2 PYGB CDC14A CDR2 TUBA1B GIGYF2 GBF1 QPCT COQ3 LNX2 ACOX3 CSNK1E INTS3 NDUFAF5 EIF2AK3 TMOD3 PCOLCE2 ZNF729 SLC9C2 RMND5B MAD2L1BP ATAD3B CEP120 ACOX1 ZNF511-PRAP1
CREB5 MAU2 NID2 GALNT13 OAS1 PPP1R12B SLC26A1 MON2 APOB FANCI CTNNBIP1 MVB12A TMEM229A CFAP61 ARPC5L OAZ1 LAMTOR5 TMEM97 PARP2 WDR12 CCDC22 CDC50B ZC3H14 RAD52 CFAP65
SCN11A ZFYVE26 PANK1 MYCBP ABCA4 ACYP2 COIL FAM53B BRD3 PAK6 ARHGAP24 ASPG CA9 SNX8 EFNB1 ZCWPW2 ASMTL ELP2 CACNA2D4 KLHL21 PKP3 A2ML1 CHMP2A FAM185A ASS1
RIMKLB MYC MMP2 METTL25 HSF2BP MPV17 ZNF821 TRIB3 ALDOA CCDC59 KCNIP3 MEAF6 BICD1 RAB10 USP48 SPRY1 CDIPT TRIM56 TSPYL1 C4orf17 CAPG CNOT2 ATPAF1 GRIPAP1 RFXANK
SLC39A7 ZNF280D TNFAIP1 DDX39B FFAR4 DAGLB REP15 MOK FOXP2 ARID4B MBNL1 UBE2B PSD4 ARHGEF26 EEPD1 CAMLG C5orf24 EEA1 MCM7 NR1I3 CHN2 IRF2BP2 PRKDC NUF2 CFAP45
PIK3C2B YIPF4 DGCR8 LAMA5 BCL9L ATP6V0A1 SF1 MBOAT7 EMP1 MERTK AGPAT3 IPMK TOMM22 SLC9A2 CCNA2 CHIT1 NAB2 NUDT15 FBXO24 IMPACT BOLA2 GFI1 NANP CCN3 GIN1
DEPTOR CDKAL1 SEMA4C IQCK BLOC1S3 CLINT1 PEPD PLA2G2E NBPF3 TCF7L1 HK1 RAB43 HOXA6 STXBP2 DAND5 GPX2 DHODH FBL SP8 GTPBP8 ZMYM4 IVD LTO1 ZFPL1 TASP1
WDR41 TRIM40 ASXL2 APOL2 IRX2-DT ZBTB17 NDUFS5 ZBTB45 MTHFS MT-ND4L AGO1 STARD13 KIF20B EGLN3 RPS6KB2 TGIF2 LYRM9 NCAM1 RPLP2 ATRNL1 ALG10 TMED1 SP110 NMNAT2 BPIFB1
TRAPPC12 ZNF586 AAR2 ATP6V0A2 H2AC20 CCDC33 BPNT1 DOK7 RFX3 TECPR1 NOCT HDHD5 TCEANC2 SPINK4 ZNF410 HSD3B1 MAGI1 HIVEP1 CDC50A HFE LINGO2 AADAT UGT1A8 ATG2B AP1S2
POU5F1B ZKSCAN2 RUBCN SLC28A1 MTNR1B MLLT1 GNA13 RNF24 HNRNPLL HSPH1 CFAP97D1 MRPS30 SS18L1 MRM1 CCDC18 VAMP4 RDH10 ADIRF APOC3 AGA PPP2R5C MCMDC2 MRM2 MADD WIPF2
RECQL UBQLN1 ZNF107 KRTAP3-1 PPP1R26 KCNAB1 CLDN3 DUSP10 SPSB1 ZNF43 BMP2 CCDC85C TACC3 TMEM165 ZNF572 APOBEC4 HAPSTR1 TMEM126B ACTN3 STARD4 CNOT7 KISS1R MPHOSPH8 KAZN MIS18A
PAIP2B PCDH9 SPAG5 UBA6 DNM2 OR4S1 PRKAG2 ANKRD52 CTU2 TRIM5 SASH1 DNAI3 DDX49 LIFR THOP1 FERMT3 TES MYLK4 ATG9B XRCC3 ZDHHC9 CNTRL PSMB5 RACK1 RIC1
TRIM23 ABHD14A SNRNP48 GSTO1 TM4SF4 RFESD MYH15 MOB3B IGHE RGP1 ZFP1 SNX16 OOSP4A CFAP44 ZNF525 IAH1 SP6 MAP4K4 DPEP1 TTC13 PCK2 QRSL1 ATG4B LGI1 DMAC2
HDAC8 TRAK2 GTF2H2C PCIF1 STRIP1 COQ8B SLC3A1 GPA33 FSIP2 LEMD3 EPS8L2 G3BP2 UNC5D DDB2 CDK5 DENND4A BTAF1 SVIP CISH SLC30A7 UBC WDR13 S100Z TOR4A ZNF81
ZNHIT3 RUNX1T1 SNF8 RAET1L FUT3 NEMP2 PPT1 PHF12 GTF3C2 MTTP ADAMTS10 KCNMB2 NSUN3 RINT1 SMIM15 HDAC1 UPK3BL1 RNF13 NEK2 SELENOH ITPRID2 IGF2R MSRA NOP56 NRCAM
RORC CD151 DVL2 SRM MRPL47 OIP5 NCMAP PATL1 EARS2 SULT1A1 ZNF384 ARMCX4 ERP44 TRA2A HLF NEU4 TSPAN12 ZNF195 STOX1 IRF2 ATP6V1D ERBB3 ZBTB40 DNAJB11 IMP4
PHOSPHO1 ZSCAN31 TMEM184B ACVR2B ZNF57 RHBDF1 KLF13 RAB3B UFD1 TLL2 UROD FAM229B TNS4 RANBP2 COMTD1 IWS1 LUZP2 NDST2 ZNF814 WDR4 KMT2A CAV2 TMEM123 LSM2 RALGDS
SINHCAF EFCAB14 CYP2C18 IARS1 ZNF506 PDK1 PSMD14 AUNIP DR1 ATG16L2 ATP7B UNC93A ANXA3 ZYG11A BAG5 EFNA1 IRF1 BRWD3 GDPD1 RPP25L SLC35G6 TMEM38A REG1B FAM199X HAGH
ZNF526 ACADS PROKR1 PAPOLB ST6GALNAC6 GRAMD4 MLH1 CDC123 ANKRD40 PAQR8 DNTTIP2 TRIM41 RPLP0 PLK2 NUDT22 PMM2 SNAP47 DYNLT1 NHLRC2 MICU2 STARD7 FGF1 FAM114A1 EFHC1 CYTH1
TMEM179B ZNRD2 SPG7 PTGFR TAB1 TRMT10B SPATA16 UBE3B GPR21 PRR3 CPD QPCTL SYT12 CLCN6 EPN1 SSUH2 SEC61G HILPDA H2BC18 ACTA2 TMEM25 RNASEH1 CLK3 ZNF843 GABPB2
BMX ACVR1C VPS45 IP6K2 PMM1 POLI ASCC2 QSER1 SESN3 LSR JUND CCNC ZNF669 SEC22C AGXT FASTKD1 TNFRSF10D ACHE CRY1 RFC1 AP1M1 CCDC170 ASRGL1 ZFYVE28 OR2W1
FTO CUBN DUSP2 LDHA FBXL16 PPIP5K2 PDE4DIP CLK4 DISP2 VPS50 SIRT6 MICOS10-NBL1 LHB H2BC4 IFRD2 GCHFR MED17 EGF PLGRKT RMDN3 CSMD3 SLC35A5 SPHK2 STMND1 CAPZA2
SHBG DDX59 CYP4F12 TMEM178A B4GALT4 SPAG4 ZDHHC22 NOS2 ZXDC HSPA4L FAR2 UNC13D MUS81 UBE2D4 SNORC HAX1 SLC25A24 CLDND1 NRDE2 PPME1 PLD6 TLR6 PITX2 ACTB MAP2K1
RGMB WDR7 RHBDD3 AIFM3 CDNF NRTN TSPYL4 PPP1R21 LETMD1 QKI AXIN1 TPD52L1 JADE3 DDX5 TCTA NIFK OGG1 MRPS12 SLC30A6 PRKAB2 IFT70A FRMD5 TSTD3P MICB ASF1B
TET2 SSB LSM7 SURF6 NR4A3 RPS14 EZH2 SLC35B1 TAF6 KIF14 GABRG2 FAM120A OGDH ACSF3 SMAGP H3C15 KLHDC10 ZFP62 GSTO2 TTYH3 YTHDF1 ZNF420 MECP2 ARHGEF38 ZNF598
LHX8 TOP1 FAM222A EXOSC2 MX1 RABL2B PIGN TMEM43 SNX14 MROH7 IMP3 FBLIM1 GALNT12 EHD2 CERKL ARGLU1 ARHGAP11B AFDN CD2BP2 AFAP1 JAK1 ARSB LRRC34 CCDC186 DNAJC9
JKAMP TMEM222 SGK1 PPM1H AMPH UBXN8 NF1 CCT6B TRPM7 RFT1 PGR ATP11B TMEM220 DIPK2A SLC35H1 COMMD3 ZC3HAV1 TXLNA TGFBI METTL4 SLC35A3 ZFAT CROT LSM6 SOS2
HSD11B2 PSMD12 PRPF40B PWWP3A SGTA LACTB CLNS1A CHRNA2 MRPL13 WBP11 RETNLB BRAP ZBTB37 PCDH7 TTC9B MAD2L1 ELAC1 DRC4 SLF2 INPP5F TCHH DAPL1 CCDC12 NIP7 CHPT1
DIDO1 PPAN TSGA10IP MAPK10 NOAZFP SLTM HSPA13 TINAG PSMC1 C6orf52 THAP10 C14orf180 GNB1 ACSL4 ADAP2 SCFD1 TSNAX-DISC1 LY6G6D HOXA4 PANK2 GTF2H5 METTL22 USP1 PRUNE2 SLC7A6
LYPD6B MFSD8 SERF2 SIDT1 SELENOO PXT1 MSL1 MRPL52 EPB41 RCHY1 ANAPC4 RABGGTA ZNF670 HIF3A GCSH DIS3L2 CORO2B ZNF425 CNOT9 DNAJA4 ICMT REV3L PRXL2B C1RL KLC4
RGS20 EPSTI1 CD70 ZSWIM4 SCOC HSD17B6 RAB26 PIP4K2B RAB20 RBBP4 CCSER1 CREBL2 UCHL5 SPTBN2 TBC1D9B TMEM102 TIAL1 RBMS2 ADCY7 TUFM CLK2 NFYB RAB29 DNMT1 CA5A
CCNH PHAX TIPRL GRHL2 SKP1 CDKN1B CLEC2A TBX3 TBPL1 TCP1 UBA52 ARRDC4 PITPNA C7orf33 ST14 CYTH3 TTC23 MAPK8IP3 TENT2 OXNAD1 ZNF485 RBM44 NEUROD2 S100A16 SREBF1
C12orf60 BAMBI TXNDC16 LYSMD3 IRF2BPL ZFAND3 WDR70 PHKB KLHL4 SNX30 TNFAIP3 CLVS1 CALR3 ESYT1 ZBTB47 TMEM39A ITGB6 HERPUD2 VPS13C GET3 FLYWCH2 UTS2B POU2AF1 ELAVL4 SYS1
JAG1 SSR2 OTUB1 TYK2 TMEM219 ENY2 ZNF567 CCDC159 SGIP1 RPS4X MAP1LC3B CDS2 ALMS1 ATOX1 S100A2 GLB1L ZNF761 POLR3G SELENOS USH1C DNAI7 KBTBD6 SAFB ZNF223 SMIM24
